HP_ABNORMAL_NASAL_SKELETON_MORPHOLOGY
Homo sapiens, MSigDB 2026.2.Hs, Human Phenotype Ontology

Abnormal nasal skeleton morphology. An abnormality of the nasal skeleton. [https://orcid.org/0000-0002-0736-9199]

Exact source: HP:0010937

Members (14):
ALX4, BRAF, CTNNB1, GGCX, PDGFRB, PPP1R12A, PTCH1, SIX3, SLC25A24, TGIF1, TONSL, UBA1, USH1G, VKORC1
